# Starch and Sucrose Metabolism

Organism: Homo sapiens
Source: PathWhiz, Enrichment Map gene sets

Genes (16):
GUSB UGT2B11 PGM1 SI MGAM GPI PYGL AGL GBE1 UGP2 HK2 GYS2 PGM2L1 GCK UGDH AMY1C

Identifier: PW000150
